Congenital mitral stenosis
Homo sapiens, Enrichr library Rare Diseases AutoRIF Gene Lists

Set type: genes associated with a disease
Resource: https://amp.pharm.mssm.edu/geneshot/

Genes (82):
- ABO (ABO, alpha 1-3-N-acetylgalactosaminyltransferase and alpha 1-3-galactosyltransferase)
- ACE (angiotensin I converting enzyme)
- ADSS2 (adenylosuccinate synthase 2)
- AGA (aspartylglucosaminidase)
- APC (APC regulator of Wnt signaling pathway)
- ARC (activity regulated cytoskeleton associated protein)
- ARID1B (AT-rich interaction domain 1B)
- BAD (BCL2 associated agonist of cell death)
- BAX (BCL2 associated X, apoptosis regulator)
- BCR (BCR activator of RhoGEF and GTPase)
- BOLL (boule RNA binding protein)
- BORA (BORA aurora kinase A activator)
- C2 (complement C2)
- CAD (carbamoyl-phosphate synthetase 2, aspartate transcarbamylase, and dihydroorotase)
- CDKN1B (cyclin dependent kinase inhibitor 1B)
- CFP (complement factor properdin)
- CHIA (chitinase acidic)
- COIL (coilin)
- CRP (C-reactive protein)
- DAO (D-amino acid oxidase)
- ECD (ecdysoneless cell cycle regulator)
- ERAS (ES cell expressed Ras)
- EVC (EvC ciliary complex subunit 1)
- FBN2 (fibrillin 2)
- GATA4 (GATA binding protein 4)
- GATA5 (GATA binding protein 5)
- GATA6 (GATA binding protein 6)
- GLA (galactosidase alpha)
- HAND2 (heart and neural crest derivatives expressed 2)
- HEY1 (hes related family bHLH transcription factor with YRPW motif 1)
- HEY2 (hes related family bHLH transcription factor with YRPW motif 2)
- IL1R1 (interleukin 1 receptor type 1)
- KDM6A (lysine demethylase 6A)
- KMT2D (lysine methyltransferase 2D)
- LARS1 (leucyl-tRNA synthetase 1)
- LAT (linker for activation of T cells)
- LPA (lipoprotein(a))
- MAL (mal, T cell differentiation protein (MAL blood group))
- MANEA (mannosidase endo-alpha)
- MARCO (macrophage receptor with collagenous structure)
- MEF2C (myocyte enhancer factor 2C)
- MOK (MOK protein kinase)
- MOS (MOS proto-oncogene, serine/threonine kinase)
- MSN (moesin)
- MVD (mevalonate diphosphate decarboxylase)
- MVP (major vault protein)
- MYH6 (myosin heavy chain 6)
- NF1 (neurofibromin 1)
- NKX2-5 (NK2 homeobox 5)
- NMS (neuromedin S)
- NODAL (nodal growth differentiation factor)
- NOTO (notochord homeobox)
- NUCLEOLIN (nucleolin multifunctional protein)
- PAH (phenylalanine hydroxylase)
- PIP (prolactin induced protein)
- POLE (DNA polymerase epsilon, catalytic subunit)
- POLI (DNA polymerase iota)
- POMC (proopiomelanocortin)
- PRKN (parkin RBR E3 ubiquitin protein ligase)
- PTPN11 (protein tyrosine phosphatase non-receptor type 11)
- PTS (6-pyruvoyltetrahydropterin synthase)
- PVR (PVR cell adhesion molecule)
- RAF1 (Raf-1 proto-oncogene, serine/threonine kinase)
- RAN (RAN, member RAS oncogene family)
- REN (renin)
- RHD (Rh blood group D antigen)
- RHO (rhodopsin)
- SCAI (suppressor of cancer cell invasion)
- SCD (stearoyl-CoA desaturase)
- SHD (Src homology 2 domain containing transforming protein D)
- SMS (spermine synthase)
- SOS1 (SOS Ras/Rac guanine nucleotide exchange factor 1)
- SRI (sorcin)
- STS (steroid sulfatase)
- TBX2 (T-box transcription factor 2)
- TBX20 (T-box transcription factor 20)
- TBX5 (T-box transcription factor 5)
- TF (transferrin)
- TRIO (trio Rho guanine nucleotide exchange factor)
- WASL (WASP like actin nucleation promoting factor)
- WNT1 (Wnt family member 1)
- ZFPM2 (zinc finger protein, FOG family member 2)
